Dipodomys panamintinus: curated Gene Ontology annotations
Source: UniProt-GOA
Evidence codes: ISS sequence or structural similarity

mitochondrial inner membrane (cellular component, GO:0005743)
- MT-CYB (Cytochrome b): located in, ISS
